# nicotine

Organism: Homo sapiens
Source: Harmonizome dataset GeneRIF Biological Term Annotations
Set type: biological term
Association: gene-biological term associations from literature-supported statements describing functions of genes
Measurement: association by literature curation

An N-alkylpyrrolidine that consists of N-methylpyrrolidine bearing a pyridin-3-yl substituent at position 2. It has been isolated from Nicotiana tabacum. (Chemical Entities of Biological Interest Ontology, CHEBI_18723)

Genes (108):
- TGFB1 (transforming growth factor beta 1)
- MAPK3 (mitogen-activated protein kinase 3)
- SLCO3A1 (solute carrier organic anion transporter family member 3A1)
- PLAT (plasminogen activator, tissue type)
- SRC (SRC proto-oncogene, non-receptor tyrosine kinase)
- CHRNB4 (cholinergic receptor nicotinic beta 4 subunit)
- ANAPC1 (anaphase promoting complex subunit 1)
- AKT1 (AKT serine/threonine kinase 1)
- GSK3B (glycogen synthase kinase 3 beta)
- HTR3B (5-hydroxytryptamine receptor 3B)
- PPP1R1B (protein phosphatase 1 regulatory inhibitor subunit 1B)
- PIK3CA (phosphatidylinositol-4,5-bisphosphate 3-kinase catalytic subunit alpha)
- CHRNB3 (cholinergic receptor nicotinic beta 3 subunit)
- GABRA4 (gamma-aminobutyric acid type A receptor subunit alpha4)
- ADORA2A (adenosine A2a receptor)
- CYP2B6 (cytochrome P450 family 2 subfamily B member 6)
- WNT3A (Wnt family member 3A)
- UGT2B17 (UDP glucuronosyltransferase family 2 member B17)
- FRMD4A (FERM domain containing 4A)
- SHC3 (SHC adaptor protein 3)
- CHRNA7 (cholinergic receptor nicotinic alpha 7 subunit)
- HMOX1 (heme oxygenase 1)
- GRIN3A (glutamate ionotropic receptor NMDA type subunit 3A)
- MIR21 (microRNA 21)
- VCAM1 (vascular cell adhesion molecule 1)
- APOE (apolipoprotein E)
- SLC6A4 (solute carrier family 6 member 4)
- ANKK1 (ankyrin repeat and kinase domain containing 1)
- DRD1 (dopamine receptor D1)
- OPRM1 (opioid receptor mu 1)
- TPH1 (tryptophan hydroxylase 1)
- DRD5 (dopamine receptor D5)
- CHRNB1 (cholinergic receptor nicotinic beta 1 subunit)
- STAT3 (signal transducer and activator of transcription 3)
- RAF1 (Raf-1 proto-oncogene, serine/threonine kinase)
- PPARD (peroxisome proliferator activated receptor delta)
- POSTN (periostin)
- JAK2 (Janus kinase 2)
- MAP3K4 (mitogen-activated protein kinase kinase kinase 4)
- DRD3 (dopamine receptor D3)
- MMP2 (matrix metallopeptidase 2)
- APBB1 (amyloid beta precursor protein binding family B member 1)
- GATA6 (GATA binding protein 6)
- CHAT (choline O-acetyltransferase)
- HTR3A (5-hydroxytryptamine receptor 3A)
- APP (amyloid beta precursor protein)
- CHRNB2 (cholinergic receptor nicotinic beta 2 subunit)
- FMO1 (flavin containing dimethylaniline monoxygenase 1)
- TAS2R38 (taste 2 receptor member 38)
- YWHAG (tyrosine 3-monooxygenase/tryptophan 5-monooxygenase activation protein gamma)
- CHRM1 (cholinergic receptor muscarinic 1)
- GABARAP (GABA type A receptor-associated protein)
- GLB1 (galactosidase beta 1)
- COL2A1 (collagen type II alpha 1 chain)
- CHRNA2 (cholinergic receptor nicotinic alpha 2 subunit)
- TPH2 (tryptophan hydroxylase 2)
- CHRNA4 (cholinergic receptor nicotinic alpha 4 subunit)
- FHIT (fragile histidine triad diadenosine triphosphatase)
- GALR1 (galanin receptor 1)
- NRXN1 (neurexin 1)
- MMP13 (matrix metallopeptidase 13)
- NTRK2 (neurotrophic receptor tyrosine kinase 2)
- DRD4 (dopamine receptor D4)
- DLG4 (discs large MAGUK scaffold protein 4)
- TFAP2A (transcription factor AP-2 alpha)
- CHRM2 (cholinergic receptor muscarinic 2)
- CYP2A6 (cytochrome P450 family 2 subfamily A member 6)
- CHRNA6 (cholinergic receptor nicotinic alpha 6 subunit)
- NPY1R (neuropeptide Y receptor Y1)
- ICAM1 (intercellular adhesion molecule 1)
- GABBR1 (gamma-aminobutyric acid type B receptor subunit 1)
- HCRT (hypocretin neuropeptide precursor)
- RHOA (ras homolog family member A)
- DBH (dopamine beta-hydroxylase)
- BDNF (brain derived neurotrophic factor)
- DDC (dopa decarboxylase)
- CARTPT (CART prepropeptide)
- MMP3 (matrix metallopeptidase 3)
- NPY2R (neuropeptide Y receptor Y2)
- COMT (catechol-O-methyltransferase)
- SLC6A3 (solute carrier family 6 member 3)
- CHRNA9 (cholinergic receptor nicotinic alpha 9 subunit)
- SP1 (Sp1 transcription factor)
- DNM1 (dynamin 1)
- DRD2 (dopamine receptor D2)
- CNR1 (cannabinoid receptor 1)
- UGT2B10 (UDP glucuronosyltransferase family 2 member B10)
- GABRA2 (gamma-aminobutyric acid type A receptor subunit alpha2)
- MAOA (monoamine oxidase A)
- HIF1A (hypoxia inducible factor 1 subunit alpha)
- GHRL (ghrelin and obestatin prepropeptide)
- DAOA (D-amino acid oxidase activator)
- SPP1 (secreted phosphoprotein 1)
- PTEN (phosphatase and tensin homolog)
- ESR1 (estrogen receptor 1)
- CHRNA5 (cholinergic receptor nicotinic alpha 5 subunit)
- NR4A2 (nuclear receptor subfamily 4 group A member 2)
- CYP2E1 (cytochrome P450 family 2 subfamily E member 1)
- GABBR2 (gamma-aminobutyric acid type B receptor subunit 2)
- CREB1 (cAMP responsive element binding protein 1)
- POR (cytochrome p450 oxidoreductase)
- DEFB4A (defensin beta 4A)
- MTOR (mechanistic target of rapamycin kinase)
- CHRNA3 (cholinergic receptor nicotinic alpha 3 subunit)
- KCNJ8 (potassium inwardly rectifying channel subfamily J member 8)
- GATA4 (GATA binding protein 4)
- FMO3 (flavin containing dimethylaniline monoxygenase 3)
- MMP1 (matrix metallopeptidase 1)
